microRNA set: Klf1
Species: Mus musculus
Database: miEAA, TransmiR Transcription factors precursor

microRNAs (4):
- mmu-mir-142a
- mmu-mir-144
- mmu-mir-451b
- mmu-mir-451a
